Relations of Homo sapiens SMAD4 in curated interaction databases, through Pathway Commons

SMAD4 interacts with AARSD1 (BioGRID) [PMID 31932471]; ABCB6 (BIND) [PMID 15761153]; ABCC1 (BioGRID) [PMID 31932471]; ABHD10 (BioGRID) [PMID 31932471]; ACADSB (BioGRID) [PMID 31932471]; ACOX1 (BioGRID) [PMID 31932471]; ACVR1B (HPRD) [PMID 9892009]; AHR (BioGRID) [PMID 27060206]; AKAP11 (BioGRID) [PMID 31932471]; AKT1 (IntAct/BioGRID/HPRD) [PMID 16362038, 23397142]; ALDH1A3 (BioGRID) [PMID 31932471]; ALDOB (IntAct/BioGRID) [PMID 24412244]; ALDOC (BioGRID) [PMID 26344197]; ALYREF (BioGRID) [PMID 17190602]; ANAPC7 (BioGRID) [PMID 31932471]; AOPEP (IntAct/BioGRID) [PMID 24412244]; AP1G1 (BioGRID) [PMID 31932471]; AP2B1 (BIND/HPRD) [PMID 15761153]; AP3M2 (BioGRID) [PMID 31932471]; APBB2 (BIND/HPRD) [PMID 15761153]; APEX1 (BioGRID) [PMID 28986522]; APP (IntAct/HPRD) [PMID 12099698, 32814053]; AR (BioGRID/HPRD) [PMID 12226080]; ARAP1 (BioGRID) [PMID 31932471]; ARFGEF1 (BioGRID) [PMID 31932471].
SMAD4 interacts with ARFIP1 (BioGRID) [PMID 31932471]; ARFRP1 (BIND/HPRD) [PMID 15761153]; ARHGAP18 (BioGRID) [PMID 31932471, 33961781]; ARHGAP29 (BioGRID) [PMID 31932471]; ARHGEF11 (BIND) [PMID 15761153]; ARHGEF7 (BIND) [PMID 15761153]; ARID1B (BioGRID) [PMID 35831314]; ARL5A (BIND) [PMID 15761153]; ARL5B (BIND/HPRD) [PMID 15761153]; ARPC1B (BioGRID) [PMID 31932471]; ASCC2 (BioGRID) [PMID 31932471]; ASMTL (BioGRID) [PMID 31932471]; ATF2 (BioGRID/HPRD) [PMID 10085140]; ATF7IP (BIND/IntAct/BioGRID/HPRD) [PMID 15231748, 21988832]; ATP5ME (BioGRID) [PMID 31932471]; BAAT (IntAct/BioGRID) [PMID 24412244]; BAX (BioGRID) [PMID 31932471]; BCAS3 (IntAct/BioGRID) [PMID 25640309]; BCAS4 (BioGRID) [PMID 25640309]; BEX1 (IntAct/BioGRID) [PMID 25640309]; BRCA1 (BIND/HPRD) [PMID 15735739]; BTF3L4 (BioGRID) [PMID 33961781]; BTN1A1 (BIND) [PMID 15761153]; BTRC (IntAct/BioGRID/HPRD) [PMID 14988407, 15314162, 15855639, 16865698, 25373906, 26022109]; CAMK2D (BIND) [PMID 15761153].
SMAD4 interacts with CAMK2G (BioGRID/HPRD) [PMID 11027280]; CAPG (BioGRID) [PMID 31932471]; CAV1 (IntAct) [PMID 24211445]; CCDC180 (IntAct/BioGRID) [PMID 24412244]; CCDC43 (BioGRID) [PMID 33961781]; CCL1 (IntAct) [PMID 33179750]; CCL11 (IntAct) [PMID 33179750]; CCL18 (IntAct) [PMID 33179750]; CCL22 (IntAct) [PMID 33179750]; CCL24 (IntAct) [PMID 33179750]; CCNF (BioGRID) [PMID 36114006]; CD59 (IntAct/BioGRID/HPRD) [PMID 15231748]; CDC14B (IntAct/BioGRID) [PMID 24412244]; CDC42BPG (BioGRID) [PMID 31932471]; CDH3 (BioGRID) [PMID 31932471]; CDIPT (HPRD) [PMID 19135894]; CDK5RAP3 (BioGRID) [PMID 31932471]; CDKN1A (BIND/IntAct/BioGRID) [PMID 15084259, 25241761]; CEBPA (BioGRID) [PMID 12524424]; CEBPB (BIND/IntAct/BioGRID/HPRD) [PMID 12202226, 12524424, 16959612]; CEBPD (BioGRID) [PMID 12524424]; CELA2A (BioGRID) [PMID 33961781]; CHAF1B (IntAct/BioGRID) [PMID 25609649]; CHEK1 (BIND/HPRD) [PMID 15761153]; CHMP2A (BioGRID) [PMID 33961781].
SMAD4 interacts with CHMP3 (BioGRID) [PMID 33961781]; CIC (BioGRID) [PMID 29844126]; CITED1 (BioGRID/HPRD) [PMID 9707553]; CMSS1 (BioGRID) [PMID 33961781]; CNDP2 (BioGRID) [PMID 31932471]; CNKSR1 (BIND/IntAct/BioGRID/HPRD) [PMID 15231748]; COPS5 (IntAct/BioGRID/HPRD) [PMID 11818334, 14993265, 17583730, 24078030, 27060206]; CPD (BioGRID) [PMID 31932471]; CPT2 (BioGRID) [PMID 31932471]; CRAT (BioGRID) [PMID 33961781]; CREBBP (BioGRID/HPRD) [PMID 9679056, 9679060, 25514493, 35831314]; CRYAB (BioGRID) [PMID 24307592]; CSH1 (BIND/IntAct/BioGRID/HPRD) [PMID 15231748]; CSH2 (BIND/IntAct/BioGRID/HPRD) [PMID 15231748]; CSNK1D (BioGRID) [PMID 19139564]; CTCF (HPRD) [PMID 12099698]; CTNNB1 (BioGRID/HPRD) [PMID 12000714]; CXCL2 (IntAct) [PMID 33179750]; CXCL3 (IntAct) [PMID 33179750]; CXCR6 (BioGRID) [PMID 31932471]; CYB5B (BioGRID) [PMID 31932471]; CYFIP2 (IntAct/BioGRID) [PMID 21988832]; CYP24A1 (BioGRID) [PMID 31932471]; DACH1 (IntAct/BioGRID/HPRD) [PMID 14525983]; DAD1 (BioGRID) [PMID 31932471].
SMAD4 interacts with DAXX (BioGRID) [PMID 15637079]; DCAF8 (BioGRID) [PMID 31932471]; DCP1A (BIND/IntAct/BioGRID/HPRD) [PMID 11836524, 15231748, 25609649, 27107012, 31467278]; DCP1B (IntAct/BioGRID/HPRD) [PMID 15231748]; DDRGK1 (BioGRID) [PMID 31932471]; DDX39B (BioGRID) [PMID 17190602]; DIS3L2 (BioGRID) [PMID 31932471]; DKK3 (IntAct/BioGRID) [PMID 25640309]; DLX1 (BioGRID/HPRD) [PMID 14671321]; DLX4 (IntAct) [PMID 21297662]; DMKN (BioGRID) [PMID 31932471]; DNAJB2 (IntAct/BioGRID/HPRD) [PMID 15231748]; DNAJC2 (BioGRID) [PMID 31932471]; DNAJC3 (BioGRID) [PMID 31932471]; DNMBP (BioGRID) [PMID 31932471]; DNMT3L (BioGRID) [PMID 24952347]; DOCK1 (BioGRID) [PMID 31932471]; DOCK6 (BioGRID) [PMID 31932471]; DPCD (BioGRID) [PMID 31932471]; DPF3 (BioGRID) [PMID 35945219]; DPP7 (BioGRID) [PMID 31932471]; DVL1 (BioGRID/HPRD) [PMID 12650946]; E2F4 (BioGRID/HPRD) [PMID 12150994, 35831314]; E2F5 (HPRD) [PMID 12150994]; EARS2 (BioGRID) [PMID 31932471].
SMAD4 interacts with ECSIT (HPRD) [PMID 14633973]; EEF1A1 (BIND/IntAct/BioGRID/HPRD) [PMID 15231748]; EFEMP1 (BIND) [PMID 15231748]; EHD1 (BioGRID) [PMID 31932471]; EID2 (BioGRID/HPRD) [PMID 14612439]; EIF2AK4 (BIND/BioGRID/HPRD) [PMID 15761153, 31932471]; EIF3J (BioGRID) [PMID 33961781]; EIF4A3 (BioGRID) [PMID 17190602]; ELP2 (BioGRID) [PMID 31932471]; EML3 (BioGRID) [PMID 31932471]; EP300 (BIND/BioGRID/HPRD) [PMID 9679056, 9843571, 10887155, 14612423, 18215124, 22033265 and 1 more]; EPS8L2 (BioGRID) [PMID 31932471]; ERBIN (BioGRID/HPRD) [PMID 12650946]; ERCC6L (BioGRID) [PMID 31932471]; ESR1 (HPRD) [PMID 11555647]; ESR2 (HPRD) [PMID 11555647]; ETV4 (IntAct/BioGRID) [PMID 32296183]; EWSR1 (IntAct/BioGRID/HPRD) [PMID 16189514, 29892012, 31515488]; EXOC2 (BioGRID) [PMID 31932471]; EXOC6B (BioGRID) [PMID 31932471]; EXOC8 (BioGRID) [PMID 31932471]; EZH2 (BioGRID) [PMID 31130994]; FAM131B (BioGRID) [PMID 31932471]; FANCC (IntAct/BioGRID) [PMID 24412244]; FBLN1 (IntAct/BioGRID/HPRD) [PMID 15231748].
SMAD4 interacts with FBP2 (IntAct/BioGRID) [PMID 24412244]; FBXO30 (BIND) [PMID 15761153]; FBXO34 (BIND/HPRD) [PMID 15761153]; FDXR (BioGRID) [PMID 31932471]; FERMT1 (BioGRID) [PMID 31932471]; FHL1 (BioGRID) [PMID 19139564]; FHL2 (BioGRID) [PMID 19139564]; FHL3 (BioGRID) [PMID 19139564]; FLAD1 (BioGRID) [PMID 31932471]; FN1 (BIND/BioGRID/HPRD) [PMID 15231748, 21988832]; FOS (HPRD) [PMID 9732876]; FOSB (HPRD) [PMID 10220381, 10942775]; FOXG1 (HPRD) [PMID 11387330]; FOXH1 (BioGRID/HPRD) [PMID 9288972, 12374795]; FOXO1 (BIND/IntAct/BioGRID/HPRD) [PMID 15084259]; FOXO3 (BIND/IntAct/BioGRID/HPRD) [PMID 15084259, 21532621]; FOXO4 (BIND/IntAct/BioGRID/HPRD) [PMID 15084259]; FOXRED1 (BioGRID) [PMID 31932471]; FSTL3 (HPRD) [PMID 11571638]; FYCO1 (BioGRID) [PMID 31932471]; FZR1 (BioGRID) [PMID 33306668]; GAA (BioGRID) [PMID 31932471]; GATA2 (IntAct/BioGRID) [PMID 20211142, 21988832]; GBE1 (BioGRID) [PMID 31932471]; GIT1 (BioGRID) [PMID 31932471].
SMAD4 interacts with GLI1 (BioGRID) [PMID 24739390]; GLI2 (IntAct) [PMID 25670079]; GLI3 (HPRD) [PMID 9843199]; GLMN (BioGRID) [PMID 31932471]; GNL1 (BioGRID) [PMID 31932471]; GNPDA1 (BioGRID) [PMID 31932471]; GPD2 (BioGRID) [PMID 31932471]; GPNMB (BIND/IntAct/BioGRID/HPRD) [PMID 15231748]; GREB1 (IntAct/BioGRID) [PMID 25640309]; GRIPAP1 (BioGRID) [PMID 31932471]; GSS (BioGRID) [PMID 31932471]; GTPBP10 (BioGRID) [PMID 31932471]; GUF1 (BioGRID) [PMID 31932471]; H4C1 (BioGRID) [PMID 30804502]; H4C11 (BioGRID) [PMID 30804502]; H4C12 (BioGRID) [PMID 30804502]; H4C13 (BioGRID) [PMID 30804502]; H4C14 (BioGRID) [PMID 30804502]; H4C15 (BioGRID) [PMID 30804502]; H4C16 (BioGRID) [PMID 30804502]; H4C2 (BioGRID) [PMID 30804502]; H4C3 (BioGRID) [PMID 30804502]; H4C4 (BioGRID) [PMID 30804502]; H4C5 (BioGRID) [PMID 30804502]; H4C6 (BioGRID) [PMID 30804502].
SMAD4 interacts with H4C8 (BioGRID) [PMID 30804502]; H4C9 (BioGRID) [PMID 30804502]; HDAC1 (BioGRID) [PMID 14699069, 31130994]; HDAC2 (BioGRID) [PMID 30737378]; HDAC3 (IntAct) [PMID 19032343]; HDAC6 (BioGRID) [PMID 31932471]; HDGF (BIND/HPRD) [PMID 15761153]; HDLBP (BIND/IntAct/BioGRID/HPRD) [PMID 15231748]; HEATR6 (BioGRID) [PMID 31932471]; HECTD3 (BioGRID) [PMID 31932471]; HECTD4 (BioGRID) [PMID 31932471]; HEMGN (IntAct/BioGRID) [PMID 24412244]; HERC4 (BioGRID) [PMID 31932471]; HERC5 (BioGRID) [PMID 12202226]; HGS (BioGRID) [PMID 11094085, 16516194]; HIP1R (BioGRID) [PMID 31932471]; HK2 (BioGRID) [PMID 31932471]; HMG20A (BIND/IntAct/BioGRID/HPRD) [PMID 15231748, 25639869]; HMGCS2 (BioGRID) [PMID 31932471]; HNF4A (BIND/BioGRID/HPRD) [PMID 10995777, 12631740, 14988562]; HOXA9 (BioGRID/HPRD) [PMID 11042172]; HOXC8 (BioGRID/HPRD) [PMID 10224145]; HRAS (IntAct/BioGRID) [PMID 24412244]; HSPA14 (BioGRID) [PMID 31932471]; HYAL2 (BioGRID) [PMID 27845895].
SMAD4 interacts with IFNA16 (IntAct) [PMID 33179750]; IFNA4 (IntAct) [PMID 33179750]; IFNA8 (IntAct) [PMID 33179750]; IFNB1 (IntAct) [PMID 33179750]; IL18 (IntAct) [PMID 33179750]; IL20 (IntAct) [PMID 33179750]; IL24 (IntAct/BioGRID) [PMID 25640309]; IL3 (IntAct) [PMID 33179750]; IL31 (IntAct) [PMID 33179750]; IL37 (IntAct) [PMID 33179750]; IL9 (IntAct) [PMID 33179750]; ILKAP (BIND/BioGRID) [PMID 15761153, 26344197, 33961781]; INPPL1 (BioGRID) [PMID 31932471]; IRF3 (BioGRID) [PMID 14729983]; IRF7 (BioGRID) [PMID 14729983]; ISG15 (BioGRID) [PMID 16009940]; ITCH (BioGRID) [PMID 31932471]; ITGA3 (BioGRID) [PMID 31932471]; ITGA6 (BioGRID) [PMID 31932471]; ITK (BIND/HPRD) [PMID 15761153]; JUN (IntAct/BioGRID/HPRD) [PMID 9732876, 10220381, 25609649]; JUNB (IntAct/BioGRID/HPRD) [PMID 10220381, 15231748]; JUND (HPRD) [PMID 10220381, 10942775]; KDF1 (BioGRID) [PMID 32239614]; KDM1A (BioGRID) [PMID 25639869].
SMAD4 interacts with KDM6B (BioGRID) [PMID 20667911]; KIF3B (BioGRID) [PMID 31932471]; KLC3 (BioGRID) [PMID 31932471]; KLF5 (BioGRID) [PMID 19419955]; KPNB1 (BioGRID) [PMID 10846168]; LAMB2 (BioGRID) [PMID 31932471]; LAMTOR5 (IntAct/BioGRID) [PMID 23414517]; LARS2 (BioGRID) [PMID 31932471]; LEF1 (BioGRID/HPRD) [PMID 10890911]; LHX4 (IntAct/BioGRID) [PMID 26186194, 28514442, 33961781]; LLGL2 (BioGRID) [PMID 31932471]; LMO4 (IntAct/BioGRID) [PMID 25416956, 25502805, 31515488, 32296183]; LPIN2 (BioGRID) [PMID 31932471]; LRATD2 (IntAct/BioGRID) [PMID 25640309]; LRCH3 (BioGRID) [PMID 31932471]; LSR (BioGRID) [PMID 31932471]; LVRN (BioGRID) [PMID 15761153]; LYPD3 (IntAct/BioGRID) [PMID 25640309]; MAGT1 (BioGRID) [PMID 31932471]; MALT1 (BioGRID) [PMID 31932471]; MAP1S (BioGRID) [PMID 31932471]; MAP2K3 (BIND) [PMID 15761153]; MAPK1 (HPRD) [PMID 12801888]; MAPK13 (BIND/IntAct/BioGRID/HPRD) [PMID 15231748]; MARK2 (BioGRID) [PMID 31932471].
SMAD4 interacts with MAX (BioGRID/HPRD) [PMID 12551947]; MCTS1 (BioGRID) [PMID 33961781]; MDM4 (BioGRID) [PMID 12483531]; MECOM (BioGRID) [PMID 15849193]; MED15 (IntAct) [PMID 12167862]; MED23 (BioGRID) [PMID 35831314]; MED26 (BioGRID) [PMID 27703004]; MEF2A (HPRD) [PMID 11160896]; MEN1 (BioGRID) [PMID 27703004]; METAP1 (BioGRID) [PMID 31932471]; METTL18 (BioGRID) [PMID 33961781]; MEX3B (BIND/HPRD) [PMID 15761153]; MIER1 (BioGRID) [PMID 33961781]; MLLT11 (BioGRID) [PMID 31932471]; MMUT (BioGRID) [PMID 31932471]; MRPL18 (BioGRID) [PMID 31932471]; MRPL43 (BioGRID) [PMID 31932471]; MRPL50 (BioGRID) [PMID 31932471]; MSANTD3 (IntAct/BioGRID) [PMID 24412244]; MT-ND2 (BioGRID) [PMID 31932471]; MTCL2 (BioGRID) [PMID 31932471]; MTIF2 (BioGRID) [PMID 31932471]; MTMR14 (BioGRID) [PMID 31932471]; MTOR (BioGRID) [PMID 31932471]; MTR (BioGRID) [PMID 31932471].
SMAD4 interacts with MYO18A (BioGRID) [PMID 22534828]; MYOD1 (IntAct/BioGRID/HPRD) [PMID 15231748]; NAA25 (BioGRID) [PMID 33961781]; NANOG (BioGRID) [PMID 26687479]; NAT8 (BIND/HPRD) [PMID 15761153]; NCBP1 (BioGRID) [PMID 17190602]; NCOA3 (BioGRID) [PMID 35831314]; NCOR1 (BioGRID) [PMID 12764135]; NCSTN (BioGRID) [PMID 31932471]; NDUFV1 (BioGRID) [PMID 31932471]; NEK6 (BIND/HPRD) [PMID 15761153]; NELFCD (IntAct/BioGRID/HPRD) [PMID 15231748]; NEMF (BioGRID) [PMID 31932471]; NFIA (BioGRID) [PMID 18215124]; NFIX (IntAct/BioGRID) [PMID 25609649]; NFKB1 (IntAct/BioGRID) [PMID 25609649]; NFKBID (IntAct/BioGRID) [PMID 32296183]; NFS1 (BioGRID) [PMID 31932471]; NHERF1 (BioGRID) [PMID 31932471]; NKX2-5 (IntAct/BioGRID) [PMID 21152044, 25609649]; NKX3-2 (BioGRID) [PMID 14612411]; NLK (IntAct/BioGRID) [PMID 21988832, 23602568]; NLRP2 (BioGRID) [PMID 31932471]; NOTCH4 (BioGRID/HPRD) [PMID 16007227]; NR0B2 (IntAct/BioGRID) [PMID 21988832].
SMAD4 interacts with NR2F2 (IntAct/DIP) [PMID 23201680]; NRAS (BIND/HPRD) [PMID 15761153]; NUAK2 (BIND/HPRD) [PMID 15761153]; NUP214 (BioGRID/HPRD) [PMID 12917407]; OCLN (BIND/HPRD) [PMID 15761153]; OGFR (BioGRID) [PMID 31932471]; OSBPL11 (BioGRID) [PMID 31932471]; OSTC (BioGRID) [PMID 31932471]; OTUB1 (BioGRID) [PMID 24071738]; OVOL2 (BioGRID) [PMID 35484112]; PAIP1 (BioGRID) [PMID 31932471]; PAK1 (BIND/HPRD) [PMID 15761153]; PAPPA2 (BIND/IntAct/BioGRID) [PMID 15231748]; PARD3 (BioGRID/HPRD) [PMID 12650946]; PARP1 (BioGRID) [PMID 35831314]; PARP4 (BioGRID) [PMID 31932471]; PAX6 (BioGRID) [PMID 17251190]; PAX8 (IntAct) [PMID 27107012]; PBK (BIND/HPRD) [PMID 15761153]; PCYOX1L (BioGRID) [PMID 31932471]; PDCL3 (BioGRID) [PMID 31932471]; PDE12 (BioGRID) [PMID 31932471]; PDE6D (BioGRID) [PMID 35831314]; PDXDC1 (BioGRID) [PMID 31932471]; PDZD8 (BioGRID) [PMID 31932471].
SMAD4 interacts with PF4V1 (IntAct) [PMID 33179750]; PFKFB2 (BioGRID) [PMID 31932471]; PGM2 (BioGRID) [PMID 31932471]; PGM3 (BioGRID) [PMID 31932471]; PIAS1 (IntAct/BioGRID/HPRD) [PMID 15028714, 15231748, 21988832]; PIAS2 (BioGRID/HPRD) [PMID 14514699, 16777850]; PIAS3 (BioGRID/HPRD) [PMID 14691252]; PIAS4 (BioGRID/HPRD) [PMID 12740389, 12815042, 12904571]; PIK3R2 (BioGRID) [PMID 31932471]; PKHD1 (BioGRID/HPRD) [PMID 12650946]; PKN1 (BioGRID) [PMID 31932471]; PKP3 (BioGRID) [PMID 31932471]; PLEKHA4 (BioGRID) [PMID 31091453]; PLG (BioGRID) [PMID 21988832]; PLK4 (BIND/HPRD) [PMID 15761153]; PLXNB2 (BioGRID) [PMID 31932471]; PPFIBP1 (BioGRID) [PMID 31932471]; PPP1R12A (BioGRID) [PMID 33961781]; PPP2CB (IntAct/BioGRID) [PMID 24412244]; PPP3R2 (IntAct/BioGRID) [PMID 24412244]; PREP (BioGRID) [PMID 31932471]; PRKAA1 (BioGRID) [PMID 31932471]; PRKAR1B (HPRD) [PMID 14966294, 18467503]; PRKAR2A (HPRD) [PMID 14966294]; PRKG1 (IntAct) [PMID 19424179].
SMAD4 interacts with PRMT5 (IntAct) [PMID 19032343]; PRNP (BioGRID) [PMID 36543142]; PRPF39 (BioGRID) [PMID 31932471]; PRPF40A (BIND/IntAct/BioGRID/HPRD) [PMID 15231748]; PSG2 (BIND/IntAct/BioGRID/HPRD) [PMID 15231748]; PSG9 (BIND/IntAct/BioGRID/HPRD) [PMID 15231748]; PSMD11 (IntAct/BioGRID/HPRD) [PMID 15231748]; PSME4 (BioGRID) [PMID 31932471]; PTGES2 (BioGRID) [PMID 31932471]; PTGES3L-AARSD1 (BioGRID) [PMID 31932471]; PTGFRN (BioGRID) [PMID 31932471]; PTK2 (BioGRID) [PMID 31932471]; PTK7 (BioGRID) [PMID 31932471]; PUS7 (BioGRID) [PMID 33961781]; QRSL1 (BioGRID) [PMID 33961781]; RAB13 (BIND/HPRD) [PMID 15761153]; RAB25 (BIND/HPRD) [PMID 15761153]; RAB2B (BIND/HPRD) [PMID 15761153]; RAB34 (BIND/HPRD) [PMID 15761153]; RAB38 (BIND/HPRD) [PMID 15761153]; RAB3B (BIND/HPRD) [PMID 15761153]; RAC2 (BIND/HPRD) [PMID 15761153]; RALA (IntAct/BioGRID/HPRD) [PMID 15231748]; RASA4 (HPRD) [PMID 15231748]; RASD2 (BIND/HPRD) [PMID 15761153].
SMAD4 interacts with RASL12 (BIND/HPRD) [PMID 15761153]; RASSF5 (IntAct/BioGRID) [PMID 25416956, 25502805, 31515488]; RBL1 (BioGRID/HPRD) [PMID 12150994]; RBM14 (BioGRID) [PMID 35831314]; RELA (IntAct/BioGRID) [PMID 21988832, 35831314]; RELB (BioGRID) [PMID 29146913]; RFX1 (BIND/IntAct/BioGRID/HPRD) [PMID 15231748]; RHEBL1 (BIND/HPRD) [PMID 15761153]; RHOD (BIND/HPRD) [PMID 15761153]; RHOG (BIND/BioGRID/HPRD) [PMID 15761153]; RHOJ (BIND/HPRD) [PMID 15761153]; RICTOR (BioGRID) [PMID 31932471]; RIOK2 (BioGRID) [PMID 31932471]; RIPK2 (BIND/HPRD) [PMID 15761153]; RMND5B (BIND/IntAct/BioGRID/HPRD) [PMID 15231748]; RNF11 (BioGRID) [PMID 19528490]; RNF138 (BIND) [PMID 15761153]; RNF14 (BIND) [PMID 15761153]; RNPEP (BioGRID) [PMID 31932471]; ROCK1 (BioGRID) [PMID 33961781]; ROCK2 (BioGRID) [PMID 33961781]; RPL28 (BIND/IntAct/BioGRID/HPRD) [PMID 15231748]; RPS27A (BIND/BioGRID/HPRD) [PMID 15761153]; RRAS2 (BIND/BioGRID/HPRD) [PMID 15761153]; RSPH14 (BIND/HPRD) [PMID 15761153].
SMAD4 interacts with S100A14 (IntAct/BioGRID) [PMID 25640309]; S100A2 (BioGRID) [PMID 31932471]; SASH3 (BIND/HPRD) [PMID 15761153]; SBDS (BioGRID) [PMID 33961781]; SBNO1 (BioGRID) [PMID 33961781]; SEC24A (BioGRID) [PMID 31932471]; SERPINA1 (BioGRID) [PMID 21988832]; SERPINB5 (IntAct/BioGRID) [PMID 25640309]; SFRP2 (IntAct/BioGRID) [PMID 24412244]; SFRP4 (IntAct/BioGRID) [PMID 24412244]; SHC1 (IntAct/BioGRID) [PMID 24412244]; SHMT1 (BioGRID) [PMID 26344197]; SKI (BIND/IntAct/BioGRID/HPRD) [PMID 10485843, 10531062, 10575014, 12419246, 12732634, 12764135 and 16 more]; SKIL (BIND/IntAct/BioGRID/HPRD) [PMID 10531062, 12764135, 15231748, 15761153, 17469184, 17510063 and 3 more]; SKP2 (IntAct/BioGRID) [PMID 15314162, 16865698]; SLC38A10 (BioGRID) [PMID 31932471]; SMAD1 (BIND/IntAct/BioGRID/HPRD) [PMID 9111321, 9436979, 10531362, 11700304, 11779505, 12167862 and 12 more]; SMAD2 (BIND/IntAct/BioGRID/HPRD) [PMID 9111321, 9288972, 9311995, 9346908, 9346966, 9389648 and 58 more]; SMAD3 (BIND/IntAct/BioGRID/HPRD) [PMID 9111321, 9311995, 9732876, 9892009, 10092624, 10220381 and 65 more]; SMAD5 (BIND/IntAct/BioGRID/HPRD) [PMID 10531362, 15231748, 16516194]; SMAD6 (BioGRID) [PMID 9256479, 15817471]; SMAD7 (BioGRID) [PMID 15817471, 17438144, 26555259]; SMAD9 (IntAct/BioGRID/HPRD) [PMID 10583507, 16189514, 25502805, 25609649, 31515488, 31932471 and 1 more]; SMARCC1 (BioGRID) [PMID 35831314]; SMARCC2 (BioGRID) [PMID 35831314].
SMAD4 interacts with SMG8 (BioGRID) [PMID 31932471]; SMURF1 (BioGRID) [PMID 15817471, 23973329]; SMURF2 (BioGRID) [PMID 23973329, 28468752]; SNIP1 (BioGRID/HPRD) [PMID 10887155, 35945219]; SNRNP70 (IntAct/BioGRID/HPRD) [PMID 15231748]; SNW1 (BioGRID) [PMID 11278756]; SNX5 (BioGRID) [PMID 31932471]; SORD (BioGRID) [PMID 31932471]; SOX12 (IntAct/BioGRID) [PMID 21988832]; SP1 (IntAct/BioGRID/HPRD) [PMID 10878024, 11013220, 11114293, 11432852, 15242331, 15339794 and 4 more]; SPR (BioGRID) [PMID 31932471]; SPTBN1 (BioGRID/HPRD) [PMID 12543979]; SQSTM1 (BIND/HPRD) [PMID 15761153]; SRGAP2 (BioGRID) [PMID 31932471]; ST14 (BioGRID) [PMID 31932471]; STAT1 (BIND) [PMID 15761153]; STAT2 (BioGRID) [PMID 31932471]; STK11IP (BioGRID/HPRD) [PMID 11741830, 21988832]; STK24 (BioGRID) [PMID 33961781]; STK26 (BioGRID) [PMID 33961781]; STK35 (BIND/HPRD) [PMID 15761153]; STRADA (BIND) [PMID 15761153]; STRN (BioGRID) [PMID 31932471]; STUB1 (BIND/BioGRID/HPRD) [PMID 14701756, 15708501]; STX17 (IntAct/BioGRID) [PMID 24412244].
SMAD4 interacts with STXBP4 (BioGRID) [PMID 33961781]; SUCLG2 (BioGRID) [PMID 31932471]; SUMO1 (BIND/BioGRID) [PMID 12740389, 15592428]; SUPV3L1 (BioGRID) [PMID 31932471]; SYPL1 (BioGRID) [PMID 31932471]; TBRG4 (BioGRID) [PMID 31932471]; TCF3 (BioGRID) [PMID 35831314]; TCTA (BIND/IntAct/BioGRID/HPRD) [PMID 15231748]; TDG (IntAct/BioGRID/HPRD) [PMID 15231748]; TELO2 (BioGRID) [PMID 31932471]; TENM3 (IntAct/BioGRID/HPRD) [PMID 15231748]; TFCP2L1 (BioGRID) [PMID 31932471]; TFDP1 (HPRD) [PMID 12150994]; TFE3 (BioGRID/HPRD) [PMID 10557285, 12551947]; TGFB1 (HPRD) [PMID 12099698]; TGFB1I1 (BIND/BioGRID) [PMID 15561701]; TGFBR1 (BIND/BioGRID/HPRD) [PMID 8774881, 11102446, 15761153]; TGFBR2 (BIND/HPRD) [PMID 8774881]; TGFBRAP1 (BioGRID/HPRD) [PMID 11278302]; THNSL1 (BioGRID) [PMID 31932471]; THOC2 (BioGRID) [PMID 17190602]; THOC5 (BioGRID) [PMID 17190602]; THRSP (IntAct/BioGRID) [PMID 25640309]; TICAM2 (BioGRID) [PMID 31932471]; TLE5 (IntAct/BioGRID) [PMID 32296183].
SMAD4 interacts with TM9SF2 (BIND/IntAct/BioGRID/HPRD) [PMID 15231748]; TNFSF4 (IntAct) [PMID 33179750]; TOB1 (BioGRID/HPRD) [PMID 11163184]; TOMM34 (HPRD) [PMID 15761153]; TRAF6 (BioGRID) [PMID 31932471]; TRAP1 (HPRD) [PMID 11278302]; TRAPPC8 (BioGRID) [PMID 31932471]; TRIM25 (BioGRID) [PMID 29117863]; TRIM33 (BIND/IntAct/BioGRID) [PMID 15820681, 19135894, 20603019, 21597466, 21726812, 23788427 and 3 more]; TRIM35 (BIND) [PMID 15761153]; TRIM47 (BioGRID) [PMID 30979374]; TRIM67 (BioGRID) [PMID 36215168]; TRIM72 (BioGRID) [PMID 31932471]; TRIP10 (BioGRID) [PMID 31932471]; TSSK3 (BIND/HPRD) [PMID 15761153]; TST (BioGRID) [PMID 31932471]; TSTD2 (IntAct/BioGRID) [PMID 24412244]; TTC9C (BioGRID) [PMID 33961781]; TUBGCP6 (BioGRID) [PMID 31932471]; TWF2 (BioGRID) [PMID 31932471]; TXNRD1 (BioGRID) [PMID 31932471]; UBA52 (BIND/BioGRID/HPRD) [PMID 15761153]; UBA6 (BioGRID) [PMID 31932471]; UBB (BIND/BioGRID/HPRD) [PMID 15761153]; UBC (IntAct/BioGRID/HPRD) [PMID 15761153, 22045334].
SMAD4 interacts with UBE2I (IntAct/BioGRID/HPRD) [PMID 12621041, 15231748, 15637079, 16189514, 21988832, 29892012 and 1 more]; UBE2L3 (HPRD) [PMID 12794086]; UBE2Z (BIND/HPRD) [PMID 15761153]; UBE3A (BioGRID) [PMID 31932471]; UBE3C (BioGRID) [PMID 31932471]; UBE4A (BioGRID) [PMID 31932471]; UBE4B (BioGRID) [PMID 31932471]; UBLCP1 (BioGRID) [PMID 33961781]; UBQLN1 (BioGRID) [PMID 31932471]; UCHL1 (BioGRID) [PMID 32371398]; UHMK1 (BIND) [PMID 15761153]; UHRF2 (BIND/IntAct/BioGRID/HPRD) [PMID 15231748]; UQCRB (BioGRID) [PMID 31932471]; USB1 (IntAct/BioGRID/HPRD) [PMID 15231748]; USP10 (BioGRID) [PMID 31721429]; USP13 (BioGRID) [PMID 32434004]; USP15 (BioGRID) [PMID 21947082, 22344298, 30980801, 36213818]; USP19 (BioGRID) [PMID 31932471]; USP24 (BioGRID) [PMID 31932471]; USP4 (BioGRID) [PMID 28468752]; USP7 (BioGRID) [PMID 31130994]; USP9X (IntAct/BioGRID/HPRD) [PMID 19135894, 28115363]; VAMP1 (BIND) [PMID 15761153]; VCAN (BIND) [PMID 15761153]; VPS53 (BioGRID) [PMID 31932471].
SMAD4 interacts with WASHC5 (BioGRID) [PMID 31932471]; WFS1 (BioGRID) [PMID 31932471]; WWOX (BioGRID) [PMID 27845895]; WWP1 (BioGRID) [PMID 15359284]; XCL1 (IntAct) [PMID 33179750]; XPO1 (BioGRID) [PMID 26673895]; XPO5 (BIND/IntAct/BioGRID/HPRD) [PMID 15231748]; XRCC6 (BioGRID) [PMID 35831314]; YY1 (BioGRID) [PMID 12808092]; ZBED5 (IntAct/BioGRID/HPRD) [PMID 15231748]; ZBTB7A (BioGRID) [PMID 25514493]; ZFAND1 (BioGRID) [PMID 31932471]; ZIC1 (IntAct/BioGRID) [PMID 32296183]; ZMIZ1 (BioGRID) [PMID 16777850]; ZMYM2 (IntAct/BioGRID/HPRD) [PMID 15231748]; ZNF189 (IntAct/BioGRID) [PMID 24412244]; ZNF423 (BioGRID/HPRD) [PMID 10660046, 14630787]; ZNF510 (IntAct/BioGRID) [PMID 24412244]; ZNF521 (BioGRID/HPRD) [PMID 14630787]; ZNF8 (HPRD) [PMID 12370310].
SMAD4 is in a complex with ARID1B (CORUM) [PMID 16751102]; CREBBP (CORUM) [PMID 10232991, 11752591, 16751102, 17283070, 17719560]; CTCF (CORUM) [PMID 12099698]; E2F4 (CORUM) [PMID 12150994]; E2F5 (CORUM) [PMID 12150994]; FOS (CORUM) [PMID 9732876]; FOSB (CORUM) [PMID 10942775]; FOXG1 (CORUM) [PMID 15084259]; FOXH1 (CORUM) [PMID 9389648, 10199400]; FOXO1 (CORUM) [PMID 15084259]; FOXO3 (CORUM) [PMID 15084259]; FOXO4 (CORUM) [PMID 15084259]; HDAC1 (CORUM) [PMID 10199400, 11752591]; JUN (CORUM) [PMID 9732876, 10220381]; JUND (CORUM) [PMID 10942775]; NCOA3 (CORUM) [PMID 16751102]; NCOR1 (CORUM) [PMID 10485843]; RBL1 (CORUM) [PMID 12150994]; SKI (CORUM) [PMID 10485843, 10575014, 11752591, 17283070]; SKIL (CORUM) [PMID 10485843, 11752591]; SMAD1 (IntAct) [PMID 10232991, 10775259, 11752591, 14681455, 15871923, 16123801 and 1 more]; SMAD2 (IntAct/CORUM) [PMID 9389648, 10199400, 11752591, 14681455, 15871923, 16123801 and 5 more]; SMAD3 (IntAct/CORUM) [PMID 9732876, 10220381, 10575014, 10942775, 11432852, 11752591 and 11 more]; SMARCA4 (CORUM) [PMID 11752591, 16751102, 17719560]; SMARCC1 (CORUM) [PMID 16751102].
SMAD4 is in a complex with SMARCC2 (CORUM) [PMID 16751102]; SP1 (CORUM) [PMID 11432852]; TFDP1 (CORUM) [PMID 12150994]; TGIF1 (CORUM) [PMID 9389648, 10199400]; TRIM33 (CORUM) [PMID 15820681, 16751102]; WWTR1 (CORUM) [PMID 18568018].